Organism: Homo sapiens
Source: Enrichr library Rare Diseases AutoRIF Gene Lists
Set type: genes associated with a disease
Resource: https://amp.pharm.mssm.edu/geneshot/

Genes (59):
- ACE (angiotensin I converting enzyme)
- AICDA (activation induced cytidine deaminase)
- AIP (AHR interacting HSP90 co-chaperone)
- AVIL (advillin)
- BCL6 (BCL6 transcription repressor)
- BID (BH3 interacting domain death agonist)
- BOLL (boule RNA binding protein)
- C1QA (complement C1q A chain)
- C1QB (complement C1q B chain)
- C1QC (complement C1q C chain)
- C2 (complement C2)
- C3 (complement C3)
- C3AR1 (complement C3a receptor 1)
- C4A (complement C4A (Chido/Rodgers blood group))
- C4B (complement C4B (Chido/Rodgers blood group))
- C5 (complement C5)
- CAST (calpastatin)
- CCL18 (C-C motif chemokine ligand 18)
- CCR2 (C-C motif chemokine receptor 2)
- CCR4 (C-C motif chemokine receptor 4)
- CD163 (CD163 molecule)
- CD4 (CD4 molecule)
- CD40 (CD40 molecule)
- CD55 (CD55 molecule (Cromer blood group))
- CD68 (CD68 molecule)
- CFD (complement factor D)
- CFH (complement factor H)
- CFHR1 (complement factor H related 1)
- CFHR4 (complement factor H related 4)
- CFI (complement factor I)
- CFP (complement factor properdin)
- CIC (capicua transcriptional repressor)
- CR1 (complement C3b/C4b receptor 1 (Knops blood group))
- CR2 (complement C3d receptor 2)
- CRP (C-reactive protein)
- CXCR5 (C-X-C motif chemokine receptor 5)
- FANCA (FA complementation group A)
- FAS (Fas cell surface death receptor)
- FASLG (Fas ligand)
- FRY (FRY microtubule binding protein)
- GAL (galanin and GMAP prepropeptide)
- GZMB (granzyme B)
- HP (haptoglobin)
- IL10 (interleukin 10)
- IL17A (interleukin 17A)
- IL17C (interleukin 17C)
- IL21 (interleukin 21)
- IL21R (interleukin 21 receptor)
- IL2RA (interleukin 2 receptor subunit alpha)
- IL4 (interleukin 4)
- ITGAX (integrin subunit alpha X)
- ITGB2 (integrin subunit beta 2)
- LPL (lipoprotein lipase)
- MAF (MAF bZIP transcription factor)
- MAL (mal, T cell differentiation protein (MAL blood group))
- MARS1 (methionyl-tRNA synthetase 1)
- MPO (myeloperoxidase)
- NODAL (nodal growth differentiation factor)
- SSB (small RNA binding exonuclease protection factor La)

Set: Mikulicz disease
